Organism: Pseudomonas aeruginosa PAO1
Source: Gene Ontology annotations
Aspect: molecular function
Evidence codes: IBA biological aspect of ancestor

Genes annotated directly (1):
- PA4691 (sulfite oxidase subunit YedZ): enables, IBA

Further genes annotated to more specific terms (8):
cioA, cioB, cyoA, cyoB, PA1469, PA4430, PA4431, PA4543

GO term: oxidoreductase activity, acting on diphenols and related substances as donors
Catalysis of an oxidation-reduction (redox) reaction in which a diphenol or related substance acts as a hydrogen or electron donor and reduces a hydrogen or electron acceptor.
Identifier: GO:0016679
Parent terms: is a oxidoreductase activity
Child terms with annotated genes: quinol-cytochrome-c reductase activity (2); oxidoreductase activity, acting on diphenols and related substances as donors, oxygen as acceptor (6)
